orofaciodigital syndrome XVI
Rattus norvegicus, Rat Genome Database disease ontology annotations

An orofaciodigital syndrome that has material basis in homozygous or compound heterozygous mutation in the TMEM107 gene on chromosome 17p13.

Identifier: DOID:0080254
Synonyms: OFD16; OFDS XVI; oral-facial-digital syndrome, type XVI
Parent terms: is a autosomal recessive disease; is a orofaciodigital syndrome
Evidence codes: ISO sequence orthology

Genes annotated directly (1):
- Tmem107 (transmembrane protein 107): ISO from OMIM
